# BL511 (PAK4)

Organism: Homo sapiens
Source: Harmonizome dataset NURSA Protein Complexes
Set type: protein complex
Association: protein-protein complex associations by identification of protein in complex recovered using IP-MS
Measurement: protein complex by immuno-precipitation followed by mass spectrometry

Genes (61):
ACTB ACTG1 ACTG2 BAG6 CCT2 CNOT1 CNOT12 DCD DSG1 EEF1A1 EEF1A2 EEF1G EIF3C ENO1 FHL3 GAPDH GCN1 GTF2I HSP90AA1 HSP90AB1 HSPA1B HSPA2 HSPA5 HSPA6 HSPA8
HSPB1 IKBIP LARS1 MAP6 MYH10 MYH11 MYH14 MYH9 MYO1E NPM1 PCBP1 PCMT1 PGAP1 PIK3CA PPIA RARS1 RPA1 RPA3 RUVBL2 SERPINA12 SRSF7 TOP2A TOP2B TPD52L2 TPM3
TPM4 TRA2A TUBA1C TUBA3E TUBB TUBB2A TUBB4B TUBB6 TUBB7P UBQLN1 VIM
